mmu04664 Fc epsilon RI signaling pathway
Mus musculus, miEAA, miRWalk Pathways mature

microRNAs (40):
- mmu-mir-29a
- mmu-miR-301b-3p
- mmu-miR-17-5p
- mmu-miR-223-3p
- mmu-miR-126a-3p
- mmu-mir-483
- mmu-miR-451a
- mmu-miR-425-5p
- mmu-miR-101a-3p
- mmu-miR-143-3p
- mmu-miR-145a-5p
- mmu-miR-92a-3p
- mmu-miR-136-5p
- mmu-miR-19b-3p
- mmu-miR-124-3p
- mmu-miR-181a-5p
- mmu-miR-141-3p
- mmu-let-7b-5p
- mmu-miR-709
- mmu-miR-340-5p
- mmu-miR-362-5p
- mmu-let-7a-5p
- mmu-mir-137
- mmu-miR-30e-5p
- mmu-miR-324-3p
- mmu-miR-125b-5p
- mmu-miR-20a-5p
- mmu-miR-758-3p
- mmu-miR-351-5p
- mmu-miR-9-5p
- mmu-miR-298-5p
- mmu-miR-155-5p
- mmu-miR-200b-3p
- mmu-miR-297a-5p
- mmu-miR-106b-5p
- mmu-miR-200c-3p
- mmu-miR-26a-5p
- mmu-miR-149-5p
- mmu-miR-15a-5p
- mmu-miR-7b-5p
